microRNA set: AGGUCCA
Species: Gallus gallus
Database: miEAA, miRBase Seed family mature

microRNAs (1):
- gga-miR-2188-5p
